Compound: CGP 78608
Species: Homo sapiens
Database: Probes & Drugs

Targets (19):
- FFP: biochemical pActivity 4.15
- GRIA1 (glutamate ionotropic receptor AMPA type subunit 1): biochemical pActivity 5.52
- GRIA2 (glutamate ionotropic receptor AMPA type subunit 2): biochemical pActivity 5.52
- GRIA3 (glutamate ionotropic receptor AMPA type subunit 3): biochemical pActivity 5.52
- GRIA4 (glutamate ionotropic receptor AMPA type subunit 4): biochemical pActivity 5.52
- GRIK1 (glutamate ionotropic receptor kainate type subunit 1): biochemical pActivity 5.57
- GRIK2 (glutamate ionotropic receptor kainate type subunit 2): biochemical pActivity 5.57
- GRIK3 (glutamate ionotropic receptor kainate type subunit 3): biochemical pActivity 5.57
- GRIK4 (glutamate ionotropic receptor kainate type subunit 4): biochemical pActivity 5.57
- GRIK5 (glutamate ionotropic receptor kainate type subunit 5): biochemical pActivity 5.57
- GRIN1 (glutamate ionotropic receptor NMDA type subunit 1): biochemical pActivity 8.3
- GRIN2A (glutamate ionotropic receptor NMDA type subunit 2A): biochemical pActivity 8.22
- GRIN2B (glutamate ionotropic receptor NMDA type subunit 2B): biochemical pActivity 8.22
- GRIN2C (glutamate ionotropic receptor NMDA type subunit 2C): biochemical pActivity 8.22
- GRIN2D (glutamate ionotropic receptor NMDA type subunit 2D): biochemical pActivity 8.22
- GRIN3A (glutamate ionotropic receptor NMDA type subunit 3A): biochemical pActivity 8.22
- GRIN3B (glutamate ionotropic receptor NMDA type subunit 3B): biochemical pActivity 8.22
- KMT2A (lysine methyltransferase 2A): biochemical pActivity 4.4
- MEN1 (menin 1): biochemical pActivity 4.4
